Organism: Homo sapiens
Source: ChEA3 tissue library, lymphatic
Content: genes co-expressed with the factor in samples of this tissue

Co-expressed genes (300):
KRT8P34 PSMD10P1 NONOP2 HMGN1P36 RBBP8P1 TUBB4BP2 AANAT IGKV1D-16 ARFGEF2 SDHDP2 RP11-807E13.2 RPL26P35 NDUFA8P1 RP4-673D20.5 AP000662.9 KLF3P1 TRAJ17 ENPP7P8 RP11-109M19.4 RP11-142L1.3 AC016894.1 OR52U1P RP11-573M3.3 RP11-417N10.5 TBX4
RP11-383F6.1 RP11-544M22.3 TRAJ30 BNIP3P27 CYCSP32 MTNR1B MYL12BP2 RPL23AP35 RP11-883G10.1 AC062016.2 RP11-378G13.2 RP5-1073F15.1 EIF2S2P5 MIPEPP1 MKI67P1 PXT1 RP11-212D19.5 IFNA5 RP4-631H13.6 AC006195.2 RP11-491H9.4 CTB-10G5.1 TMED11P LTV1P1 CLDN20
AP001258.5 RP11-829H16.5 RP1-223H12.5 TRAJ4 CLN6 AL590762.11 CEP192 AC010522.1 PPM1D MTND4P23 RP11-668G10.2 RPS4XP14 CTBP2P4 FAM228A CHST10 UBE2CP2 ZNF519P4 RP11-428L21.2 CTD-2623N2.3 POU5F1P6 NUCLEOLINP1 ARHGAP19-SLIT1 RP11-684B2.3 PIWIL2 SNRPGP4
CARINH RP11-383J24.2 AC013267.1 FAM197Y6 RPL34P6 RP3-342P20.2 RPS20P15 RPS3P2 CTC-308K20.4 GAPDHP62 RP11-314N13.10 ART1 EBAG9P1 AL355480.2 RP11-708L7.9 FAM221B UPF3AP3 RP11-30L15.4 CYCSP55 PRMT8 RP11-46H11.2 CTBP2P6 RP11-77K12.7 RP11-588L15.1 AL132640.1
RP11-792A8.3 GS1-124K5.10 TRAJ8 TRAJ10 PTH2R RP3-391O22.3 MTND3P1 SMTNL1 NECAP1 MYL7 RP11-1109M24.14 RP11-300D11.3 RP11-718B12.5 RP11-96O20.4 RP11-114G11.3 CTD-3116E22.6 RP11-545M17.2 STX8P1 GDPD4 MAPK6P3 RP11-322D14.1 CTC-512J12.7 NUBP1 RPS17P5 RP11-428G5.7
CH17-60O17.11 IGHVII-44-2D RPL12P18 CTHRC1P1 IGKV3D-20 CYP2B7P ZNF284 AMT PLSCR2 RPL7AP10 RP11-182I10.1 OR8S1 AC011742.3 SUN3 ALOX12P1 MGAT4EP NDUFB8P2 GPR25 RP11-29H23.5 BCLAF1P2 RHOT1 OR10AE1P NSRP1P1 KRT8P46 RP11-420K14.3
RP11-308D16.2 RP11-15P13.1 RP1-27O5.3 RP11-692M12.5 RP11-423E7.1 FRMD7 RP11-478C6.4 RPL35P2 RP5-837O21.2 AC079248.1 VRTN PPIEL RP1-37M3.8 CDH10 PAIP1P1 IGSF9B ZFP69B RP11-406H23.5 GIT1 HNRNPA1P3 PPP1R13B CLEC9A MEGF11 SRSF12 RAB7B
CADM4 OR7E128P CTB-20D2.1 FTLP10 RBMY2FP PABPC1P3 CTD-2349B8.1 CCDC62 NDUFB5P1 P2RX3 OFCC1 CRYGS PABPC1P1 RP11-401N16.2 IGKV1D-27 ZG16 SKIC2 AL353662.1 AGGF1P8 SLC18A1 DNAI3 BCL2L12 RP11-267N12.2 HMGB1P14 TPM4P1
RPS15AP10 FOXI3 TRAJ3 RP11-167N24.3 ASLP1 AMBN DNAI4 DCT AC008746.5 AC107081.1 HSF5 PNLIPP1 OCLM SAXO4 RP11-712B9.6 ZNF365 SETP6 CHRNB3 AK3P3 RP1-272E8.1 PABPC1L2A ZBTB21 AC073657.1 RP11-166O4.4 AL596220.1
RP11-368M16.3 HNRNPA3P15 RLIMP1 RP11-386I23.1 RP4-604A21.1 COX7CP1 GLIS3 AC008522.1 FITM1 SLC60A1 RGS17P1 KDM7A RP11-438J1.1 OR7A17 FAM197Y2 C10orf95 HNRNPA1P53 AL645728.1 ZNF562 EIF4A2P2 ZNF681 AL356289.1 AMD1P4 ZNF92 FNDC3CP
HMX3 FAM193A SDCBPP1 GJB2 DTNB RPL7P41 MTCO2P2 ZNF180 KCTD18 ZNF543 CNTN6 HMGN1P3 RUBCN FZD10 PANO1 CHMP1B2P AC138645.1 VILL CNBD2 ZCCHC7 RP11-457M11.6 GH1 RP11-253I19.4 PELI3 RP3-468K18.6
CTD-2262B20.1 C11orf87 RP11-507M3.1 SLC22A9 PNPLA5 ECT2L ACRBP FOXF1 PSG3 AKR1D1 TMPPE CD84 FAM9B CT55 RP3-453I5.2 AL022397.1 RP13-130D24.1 SHISAL1 IL20RB TDRD12 OR7E115P HNRNPA1P68 AKR1B10P2 DPPA3 ASB14

Transcription factor: LHX4 (LIM homeobox 4)
